# YM-022

Organism: Homo sapiens
Source: Probes & Drugs

Targets (6):
- CCKAR (cholecystokinin A receptor): antagonist; biochemical pActivity 6.84
- MAPT (microtubule associated protein tau): biochemical pActivity 4.35
- TSHR (thyroid stimulating hormone receptor): biochemical pActivity 4.4
- LEF: biochemical pActivity 4.9
- CYP3A4 (cytochrome P450 family 3 subfamily A member 4): biochemical pActivity 5.2
- CCKBR (cholecystokinin B receptor): antagonist; biochemical pActivity 9.2
